HP_CONGENITAL_BILATERAL_HIP_DISLOCATION
Homo sapiens, MSigDB 2026.2.Hs, Human Phenotype Ontology

Congenital bilateral hip dislocation

Exact source: HP:0008780

Members (10):
CLTCL1, FBLN1, COL1A1, SHROOM4, VPS33B, COL12A1, COL1A2, PLOD1, VIPAS39, TELO2
